Organism: Homo sapiens
Source: Harmonizome dataset GeneRIF Biological Term Annotations
Set type: biological term
Association: gene-biological term associations from literature-supported statements describing functions of genes
Measurement: association by literature curation

Genes (7):
PIK3CA PDPK1 MTOR AGER OLR1 PPARG ITGAM

Gene list: agebsa
